# (S)-2-(5-amino-1-(5-phospho-D-ribosyl)imidazole-4-carboxamido) succinate lyase (fumarate-forming) activity

Organism: Candida dubliniensis CD36
Source: Gene Ontology annotations
Aspect: molecular function
Evidence codes: IEA electronic annotation

Catalysis of the reaction: (S)-2-(5-amino-1-(5-phospho-D-ribosyl)imidazole-4-carboxamido)succinate = fumarate + 5-amino-1-(5-phospho-D-ribosyl)imidazole-4-carboxamide.

Genes annotated directly (1):
- ADE13 (adenylosuccinase): enables, IEA

Identifier: GO:0070626
Parent terms: is a amidine-lyase activity
